Compound: CHEMBL192293
Species: Homo sapiens
Database: DSigDB
Evidence: PubChem bioassay activity

Targets (2):
- EPHX2 (epoxide hydrolase 2)
- NR5A1 (nuclear receptor subfamily 5 group A member 1)
